Organism: Homo sapiens
Source: miEAA, GO Annotations indirect mature

microRNAs (175):
hsa-let-7a-2-3p, hsa-let-7g-3p, hsa-miR-1-3p, hsa-miR-106a-5p, hsa-miR-106b-5p, hsa-miR-1200, hsa-miR-1247-3p, hsa-miR-1271-3p, hsa-miR-1273h-5p, hsa-miR-1285-3p, hsa-miR-1286, hsa-miR-142-5p, hsa-miR-149-3p, hsa-miR-17-5p, hsa-miR-1827, hsa-miR-186-5p, hsa-miR-18a-5p, hsa-miR-18b-5p, hsa-miR-1910-3p, hsa-miR-1910-5p, hsa-miR-196a-3p, hsa-miR-1976, hsa-miR-204-5p, hsa-miR-20a-5p, hsa-miR-20b-5p,
hsa-miR-211-5p, hsa-miR-2114-5p, hsa-miR-219a-2-3p, hsa-miR-219b-3p, hsa-miR-25-3p, hsa-miR-26b-5p, hsa-miR-298, hsa-miR-301a-3p, hsa-miR-302f, hsa-miR-3074-5p, hsa-miR-30b-3p, hsa-miR-30c-1-3p, hsa-miR-30c-2-3p, hsa-miR-3124-3p, hsa-miR-3127-3p, hsa-miR-3140-5p, hsa-miR-3187-5p, hsa-miR-32-5p, hsa-miR-3200-3p, hsa-miR-3200-5p, hsa-miR-331-3p, hsa-miR-33b-3p, hsa-miR-34a-5p, hsa-miR-3613-3p, hsa-miR-363-3p,
hsa-miR-367-3p, hsa-miR-3675-5p, hsa-miR-3689a-3p, hsa-miR-3689b-3p, hsa-miR-3689c, hsa-miR-371a-5p, hsa-miR-371b-5p, hsa-miR-372-5p, hsa-miR-373-5p, hsa-miR-377-5p, hsa-miR-378a-5p, hsa-miR-3929, hsa-miR-4257, hsa-miR-4426, hsa-miR-4455, hsa-miR-4463, hsa-miR-4477b, hsa-miR-4478, hsa-miR-4494, hsa-miR-4524a-3p, hsa-miR-455-3p, hsa-miR-4647, hsa-miR-4649-3p, hsa-miR-4662b, hsa-miR-4680-3p,
hsa-miR-4699-5p, hsa-miR-4719, hsa-miR-4722-3p, hsa-miR-4722-5p, hsa-miR-4728-5p, hsa-miR-4735-3p, hsa-miR-4740-3p, hsa-miR-4755-5p, hsa-miR-4758-3p, hsa-miR-4768-3p, hsa-miR-4771, hsa-miR-4793-3p, hsa-miR-485-5p, hsa-miR-486-3p, hsa-miR-5006-3p, hsa-miR-5008-5p, hsa-miR-500a-3p, hsa-miR-505-5p, hsa-miR-508-5p, hsa-miR-5088-3p, hsa-miR-5089-5p, hsa-miR-515-3p, hsa-miR-5189-5p, hsa-miR-519d-3p, hsa-miR-519e-3p,
hsa-miR-526b-3p, hsa-miR-548at-5p, hsa-miR-548az-5p, hsa-miR-548n, hsa-miR-548t-5p, hsa-miR-550a-3-5p, hsa-miR-550a-5p, hsa-miR-552-3p, hsa-miR-5588-3p, hsa-miR-5589-5p, hsa-miR-5590-3p, hsa-miR-561-3p, hsa-miR-5690, hsa-miR-5692a, hsa-miR-5694, hsa-miR-6086, hsa-miR-6089, hsa-miR-609, hsa-miR-612, hsa-miR-615-3p, hsa-miR-616-5p, hsa-miR-619-5p, hsa-miR-623, hsa-miR-648, hsa-miR-6499-3p,
hsa-miR-6506-5p, hsa-miR-6511a-5p, hsa-miR-6512-3p, hsa-miR-6516-5p, hsa-miR-661, hsa-miR-665, hsa-miR-6720-5p, hsa-miR-6727-3p, hsa-miR-6734-3p, hsa-miR-6746-5p, hsa-miR-6747-3p, hsa-miR-6756-3p, hsa-miR-6771-5p, hsa-miR-6772-5p, hsa-miR-6776-5p, hsa-miR-6778-3p, hsa-miR-6779-5p, hsa-miR-6780a-5p, hsa-miR-6785-5p, hsa-miR-6788-5p, hsa-miR-6799-5p, hsa-miR-6807-5p, hsa-miR-6808-5p, hsa-miR-6832-3p, hsa-miR-6838-3p,
hsa-miR-6860, hsa-miR-6872-3p, hsa-miR-6883-5p, hsa-miR-6884-5p, hsa-miR-6893-5p, hsa-miR-7106-5p, hsa-miR-7152-5p, hsa-miR-7160-5p, hsa-miR-7162-3p, hsa-miR-766-3p, hsa-miR-767-5p, hsa-miR-7703, hsa-miR-7856-5p, hsa-miR-7977, hsa-miR-8485, hsa-miR-873-5p, hsa-miR-874-5p, hsa-miR-887-5p, hsa-miR-890, hsa-miR-92a-3p, hsa-miR-92b-3p, hsa-miR-93-5p, hsa-miR-939-3p, hsa-miR-940, hsa-miR-943

microRNA set: 'de novo' pyrimidine nucleobase biosynthetic process (GO:0006207)
